# tolerance induction to lipopolysaccharide

Organism: Gallus gallus
Source: Gene Ontology annotations
Aspect: biological process
Evidence codes: IEA electronic annotation

Tolerance induction directed at lipopolysaccharide antigens.

Genes annotated directly (3):
- ACOD1 (aconitate decarboxylase 1): involved in, IEA
- ACOD1L (aconitate decarboxylase 1-like): involved in, IEA
- TNFAIP3 (TNF alpha induced protein 3): involved in, IEA

Identifier: GO:0072573
Synonyms: tolerance induction to LPS
Parent terms: is a tolerance induction; is a negative regulation of lipopolysaccharide-mediated signaling pathway; part of cellular response to lipopolysaccharide
